p38MAPK cascade
Saccharomyces cerevisiae S288C, Gene Ontology annotations

A MAPK cascade containing at least the p38MAPK (MAPK14) MAP kinase, or Hog1 in yeast. It starts with the activation of a MAP3K, and the consecutive activation of a MPK2K and of p38MAPK. The cascade can also contain an additional tier: the upstream MAP4K. The kinases in each tier phosphorylate and activate the kinases in the downstream tier. The p38MAPK cascade is activated by stress signals, including hyperosmolarity, as well as by G protein-coupled receptors, growth factors, and cytokines, and results in cellular responses such as cell proliferation, cell differentiation, apoptosis and inflammation.

Identifier: GO:0038066
Synonyms: p38 cascade; p38 MAPK cascade
Parent terms: is a MAPK cascade
Aspect: biological process
Evidence codes: IBA biological aspect of ancestor; IEA electronic annotation; IGI genetic interaction; IMP mutant phenotype; IPI physical interaction

Genes annotated directly (6):
- CDC37 (Hsp90 co-chaperone CDC37): involved in, IPI with HOG1 (part of cellular hyperosmotic response) PMID:17220467
- PBS2 (mitogen-activated protein kinase kinase PBS2): involved in, IMP PMID:15707964; IGI with SSK22 (part of cellular hyperosmotic response; has input HOG1) PMID:7624781; IGI with SSK2 (part of cellular hyperosmotic response; has input HOG1) PMID:7624781; IEA
- SSK2 (mitogen-activated protein kinase kinase kinase SSK2): involved in, IGI with SSK22 PMID:7624781; IMP PMID:7624781; IGI with SSK22, PBS2 PMID:9742096; IBA; 1 more
- SSK22 (mitogen-activated protein kinase kinase kinase SSK22): involved in, IGI with PBS2 PMID:7624781; IMP PMID:7624781; IGI with PBS2, SSK2 PMID:9742096; IBA; 1 more
- STE11 (mitogen-activated protein kinase kinase kinase STE11): involved in, IGI with SSK22, SSK2 (has input PBS2) PMID:9180081; IMP (has input HOG1) PMID:9180081; IMP (part of cellular hyperosmotic response; has input PBS2) PMID:9180081
- STE50 (Ste50p): involved in, IGI with SSK22, SSK2 PMID:9742096; IPI with STE11 PMID:9742096
